Organism: Homo sapiens
Source: ENCORI (starBase), predicted sites supported by Argonaute CLIP-seq

Targets (210):
EFNB2 USO1 TDP1 OTUD6B CDK6 PJA1 GRB2 EXOSC6 CRTC3 GPD2 GNB4 MLLT1 PRKX PYGB NFAT5 COPS7A LDOC1 NCOA4 CYTH1 ZNF562 BAHCC1 DLG4 PHF6 ADGRL1 ABHD2
GRB10 B4GALT2 MIDN USP9X PRDM16 DBF4 PDGFA INSIG1 RTL10 PAG1 MLXIP DYRK1A TMEM184B CELSR2 SMYD4 ANXA11 RHOU CMTM4 RIMOC1 KIF5C HIC1 CBX7 GATM SMG1 GLYR1
KDM6B REXO1 NAT9 JRK NPC1 KIF1A SUN2 CD164 ARID3B TMEM222 EPAS1 NACC1 EIF1AD NCKIPSD YAP1 BRPF1 AMMECR1L LIF IER2 PPM1L FASN OGT SNX33 S100A10 EIF4EBP1
CMC2 NSD2 PHF2 CLUH NUP62 NDUFA9 NDEL1 CDC42BPB SELENOI EIF4B HCFC1 TET3 FAM107A TUB TUSC2 NTN1 ZNF581 COX10 HSPA12A ZFP36 WBP1L TMEM250 TMED3 TFPI2 NOTCH3
UBALD2 CANT1 SEC16A MEF2C KDM4B TNFAIP3 SLC43A1 MATCAP1 HOXB13 SEPTIN8 AL591806.2 ODC1 TBC1D16 LRRC45 ZNF696 MAPK4 GAS2L1 P4HTM TOMM40 PPP3CB NUP93 KLHL21 PITPNM2 KIF3A AEN
AKT1S1 TIMP2 IL6ST UBN2 AC132217.2 PWWP3A CCND1 CDKN2B CASP2 DLG2 ZIC3 HIPK2 PDPK1 CEMIP2 IGFBP5 FAM234B FOXK1 USF1 PTK2 DYNC1LI2 NECTIN1 SLC7A1 SLC5A3 MAPKAPK2 PAK4
SOWAHC BRD9 SCAMP5 TSPAN33 COL4A2 UBTF ZMAT3 CISH CUX1 FRMD6 PIGM SDC1 CORO1B SLC25A10 GNG2 GGA2 LARP4B HELZ IGF2 ZNF202 MCM5 FLCN DUSP2 ANTXR2 MYH10
TIMELESS COL6A2 KHDC4 HEPACAM TLCD3B SMPD4 NDST1 RRAGC GSC YWHAG SKI GID4 PDE4DIP WIPF1 CHMP4B TEAD1 WDR45B PARD6G FEM1A H1-10 UBE2L3 MIER2 MAFG CALM3 PDE8A
RFLNB MPZL1 RBFOX2 SZRD1 NNAT TMUB1 F11R PELI3 YTHDF1 ZNF276

microRNA: hsa-miR-551a
